Organism: Homo sapiens
Source: Enrichr library lncHUB lncRNA Co-Expression
Set type: genes whose expression correlates most with the named gene across public RNA-seq samples
Resource: https://amp.pharm.mssm.edu/lnchub/

Genes (100):
- ACCS (1-aminocyclopropane-1-carboxylate synthase homolog (inactive))
- ADAT2 (adenosine deaminase tRNA specific 2)
- AGAP4 (ArfGAP with GTPase domain, ankyrin repeat and PH domain 4)
- AGAP5 (ArfGAP with GTPase domain, ankyrin repeat and PH domain 5)
- AGAP6 (ArfGAP with GTPase domain, ankyrin repeat and PH domain 6)
- AGO4 (argonaute RISC component 4)
- ARL17A (ARF like GTPase 17A)
- ARL17B (ARF like GTPase 17B)
- ARRDC5 (arrestin domain containing 5)
- ATG16L2 (autophagy related 16 like 2)
- BIN2 (bridging integrator 2)
- BTBD18 (BTB domain containing 18)
- C11orf21 (chromosome 11 open reading frame 21)
- CARD8 (caspase recruitment domain family member 8)
- CATSPER2 (cation channel sperm associated 2)
- CCDC14 (coiled-coil domain containing 14)
- CCDC200 (coiled-coil domain containing 200)
- CCNL1 (cyclin L1)
- CENATAC (centrosomal AT-AC splicing factor)
- CNTRL (centriolin)
- DDX17 (DEAD-box helicase 17)
- DENND4B (DENN domain containing 4B)
- DMTF1 (cyclin D binding myb like transcription factor 1)
- DNAH1 (dynein axonemal heavy chain 1)
- DNHD1 (dynein heavy chain domain 1)
- DOCK2 (dedicator of cytokinesis 2)
- EBLN2 (endogenous Bornavirus like nucleoprotein 2)
- FAM229A (family with sequence similarity 229 member A)
- FNBP4 (formin binding protein 4)
- GAB3 (GRB2 associated binding protein 3)
- GAPT (GRB2 binding adaptor protein, transmembrane)
- GNRH1 (gonadotropin releasing hormone 1)
- GOLGA6L4 (golgin A6 family like 4)
- HNRNPH1 (heterogeneous nuclear ribonucleoprotein H1)
- INTS6L (integrator complex subunit 6 like)
- ITGA4 (integrin subunit alpha 4)
- LENG8 (leukocyte receptor cluster member 8)
- LRRC37A (leucine rich repeat containing 37A)
- LRRC37A2 (leucine rich repeat containing 37 member A2)
- LUC7L3 (LUC7 like 3 pre-mRNA splicing factor)
- LY6G5B (lymphocyte antigen 6 family member G5B)
- MDM4 (MDM4 regulator of p53)
- MIS18BP1 (MIS18 binding protein 1)
- MPHOSPH9 (M-phase phosphoprotein 9)
- MSH5 (mutS homolog 5)
- MSH5-SAPCD1 (MSH5-SAPCD1 readthrough (NMD candidate))
- NCKAP1L (NCK associated protein 1 like)
- NKTR (natural killer cell triggering receptor)
- NPIPB11 (nuclear pore complex interacting protein family member B11)
- NPIPB12 (nuclear pore complex interacting protein family member B12)
- NPIPB13 (nuclear pore complex interacting protein family, member B13)
- NPIPB2 (nuclear pore complex interacting protein family member B2)
- NPIPB3 (nuclear pore complex interacting protein family member B3)
- NPIPB4 (nuclear pore complex interacting protein family member B4)
- NPIPB5 (nuclear pore complex interacting protein family member B5)
- NPIPB6 (nuclear pore complex interacting protein family member B6)
- NPIPB8 (nuclear pore complex interacting protein family member B8)
- NPIPB9 (nuclear pore complex interacting protein family member B9)
- NUTM2G (NUT family member 2G)
- OGT (O-linked N-acetylglucosamine (GlcNAc) transferase)
- PAN3 (poly(A) specific ribonuclease subunit PAN3)
- PARVG (parvin gamma)
- PDE6C (phosphodiesterase 6C)
- PNISR (PNN interacting serine and arginine rich protein)
- POLG2 (DNA polymerase gamma 2, accessory subunit)
- RBM25 (RNA binding motif protein 25)
- RBM26 (RNA binding motif protein 26)
- RBM33 (RNA binding motif protein 33)
- RBM5 (RNA binding motif protein 5)
- RBM6 (RNA binding motif protein 6)
- RGL4 (ral guanine nucleotide dissociation stimulator like 4)
- RNPC3 (RNA binding region (RNP1, RRM) containing 3)
- RSKR (ribosomal protein S6 kinase related)
- RSRP1 (arginine and serine rich protein 1)
- S100Z (S100 calcium binding protein Z)
- SEC31B (SEC31 homolog B, COPII component)
- SPDYE1 (speedy/RINGO cell cycle regulator family member E1)
- SPDYE2 (speedy/RINGO cell cycle regulator family member E2)
- SPDYE21 (speedy/RINGO cell cycle regulator family member E21)
- SPDYE2B (speedy/RINGO cell cycle regulator family member E2B)
- SPDYE5 (speedy/RINGO cell cycle regulator family member E5)
- SPDYE6 (speedy/RINGO cell cycle regulator family member E6)
- SPDYE8 (speedy/RINGO cell cycle regulator family member E8)
- SPDYE9 (speedy/RINGO cell cycle regulator family member E9)
- SPN (sialophorin)
- SREK1 (splicing regulatory glutamic acid and lysine rich protein 1)
- SRRM2 (serine/arginine repetitive matrix 2)
- SRSF11 (serine and arginine rich splicing factor 11)
- TCERG1 (transcription elongation regulator 1)
- TEX52 (testis expressed 52)
- TSSK3 (testis specific serine kinase 3)
- TSSK4 (testis specific serine kinase 4)
- TTLL3 (tubulin tyrosine ligase like 3)
- USP15 (ubiquitin specific peptidase 15)
- WDR27 (WD repeat domain 27)
- ZMYM6 (zinc finger MYM-type containing 6)
- ZNF169 (zinc finger protein 169)
- ZNF26 (zinc finger protein 26)
- ZNF700 (zinc finger protein 700)
- ZNF852 (zinc finger protein 852)

Gene list: PSMD6-AS1
